# PMC9494677-Supplementary Data2.xlsx-Supplementary Table 1-Table SI Differentially Expressed Genes In RIPK3 Higher And Lower Groups From TCGA RIPK3

Organism: Homo sapiens
Source: Enrichr library Rummagene kinases
Set type: gene sets mined from supplementary tables of open-access papers
Resource: https://rummagene.com/

Genes (870):
ABCA9, ABI3, ACAN, ACAP1, ACP5, ACSL5, ACTG2, ACTN1, ACVRL1, ADAM11, ADAM22, ADAM28, ADAMDEC1, ADAMTS2, ADAMTS5, ADAP1, ADAP2, ADCY5, ADGRB2, ADGRL1, ADH1A, ADH1B, ADH1C, AFF3, AIF1,
AIM2, AKAP1, ALDH1A1, ALDH1A3, ALDH1B1, ALOX5, ALOX5AP, ALPL, ANKRD22, ANO1, ANPEP, ANXA1, AOAH, AOX1, APBB1IP, APLNR, APLP1, APOBR, APOC1, APOE, APOL1, APOL2, APOL3, APOL4, AQP3,
AR, ARHGAP15, ARHGAP30, ARHGAP4, ARHGAP45, ARHGAP9, ARHGEF26, ARL11, ARL4C, ASB2, ATAD2, ATP9A, B4GALNT4, BARX1, BATF, BATF2, BCHE, BCL2A1, BEND5, BEX1, BEX2, BIN2, BRIP1, BST2, BTK,
C1QA, C1QB, C1QC, C1QL1, C1QL4, C1R, C1S, C2, C3, C3AR1, C5AR1, CA12, CA3, CA9, CACNA1C, CACNG4, CADM3, CALHM6, CAP2, CAPN6, CARD11, CARD9, CASP1, CASP4, CASP5,
CASQ2, CBLN1, CBX2, CCDC88B, CCL15, CCL17, CCL18, CCL19, CCL2, CCL23, CCL26, CCL3, CCL3L1, CCL3L3, CCL4, CCL4L1, CCL4L2, CCL5, CCL8, CCN5, CCR1, CCR2, CCR5, CCR7, CCRL2,
CD14, CD163, CD180, CD2, CD200R1, CD200R1L, CD209, CD247, CD248, CD27, CD28, CD300A, CD300C, CD300LF, CD33, CD37, CD38, CD3D, CD3E, CD3G, CD4, CD40, CD48, CD5, CD52,
CD53, CD55, CD6, CD68, CD69, CD7, CD70, CD72, CD74, CD79A, CD79B, CD84, CD86, CD8A, CD8B, CD8B2, CD96, CDC42EP2, CDH3, CEACAM21, CENPV, CFB, CFD, CFH, CFP,
CHODL, CHRDL2, CIB2, CIITA, CKMT2, CLEC10A, CLEC12A, CLEC3B, CLEC4A, CLEC4E, CLEC4G, CLEC7A, CMKLR1, CMKLR2, CMTM7, CNIH2, CNN1, COL4A5, COL4A6, CORO1A, CPA3, CPVL, CR1, CR1L, CRABP1,
CRMP1, CRTAC1, CRTAM, CRYBB1, CSDC2, CSF1, CSF1R, CSF2RA, CSF2RB, CSF3R, CSRP2, CST3, CST7, CSTA, CTLA4, CTSC, CTSG, CTSL, CTSS, CTSV, CTSW, CTSZ, CTXN1, CXADR, CXCL1,
CXCL10, CXCL11, CXCL12, CXCL13, CXCL14, CXCL16, CXCL2, CXCL3, CXCL9, CXCR3, CXCR6, CYB561, CYBA, CYBB, CYTH4, CYTIP, DAB2, DACT3, DAPP1, DCAF12L1, DCAF12L2, DCN, DCX, DEF6, DEFB1,
DENND1C, DENND2D, DES, DIRAS1, DKK1, DOCK2, DOCK8, DOK2, DOK3, DPEP2, DPT, DPYSL5, DRAM1, EBF4, EBI3, ECM1, EDNRA, EEF1A2, EFEMP1, EMB, EMILIN2, EMILIN3, EOMES, EPHB1, EPSTI1,
EVI2A, EVI2B, F13A1, FABP4, FAM184A, FAM20A, FAM241B, FAM78A, FASLG, FAT3, FBLN2, FBP1, FBXL22, FBXO32, FCER1G, FCGR1A, FCGR1BP, FCGR2A, FCGR2B, FCGR2C, FCGR3A, FCGR3B, FCN1, FCN2, FERMT3,
FGD2, FGD3, FGFR2, FGL2, FGR, FHL1, FLVCR2, FMNL1, FOLR2, FOLR3, FOXP3, FPR1, FPR2, FPR3, FUCA1, FUOM, FYB1, GABBR2, GALNT17, GAS7, GBP5, GFPT2, GGT5, GGTA1, GIMAP1,
GIMAP4, GIMAP6, GIMAP7, GIMAP8, GMFG, GNA15, GNAO1, GNAZ, GNG4, GNGT2, GPR132, GPR171, GPR34, GPR65, GPR84, GPRASP1, GPSM3, GRIK5, GZMA, GZMB, GZMH, GZMK, GZMM, HAND2, HAS1,
HAVCR2, HCK, HCLS1, HCST, HEPH, HEY2, HK3, HLA-DMA, HLA-DMB, HLA-DOA, HLA-DOB, HLA-DQA1, HLA-DQA2, HLA-DQB1, HLA-DQB2, HLA-DRA, HLA-DRB1, HLA-DRB3, HLA-DRB4, HLA-DRB5, HMGN5, HMOX1, HOXB13, HOXC12, HOXC13,
HPGDS, HSD3B7, HSH2D, HSPB3, HSPB7, HTRA3, ICAM1, ICOS, IDO1, IFI27, IFI27L1, IFI27L2, IFITM1, IFITM3, IGFBP6, IGFBPL1, IGLL1, IGLL5, IGSF6, IGSF9B, IKZF1, IKZF3, IL10RA, IL12RB1, IL15RA,
IL16, IL17B, IL17RD, IL18, IL20RB, IL21R, IL2RA, IL2RB, IL2RG, IL4I1, IL6, IL7R, INPP5D, IRF1, IRF5, IRF8, ISOC1, ISYNA1, ITGA8, ITGAL, ITGAM, ITGAX, ITGB1BP2, ITGB2, ITPR1,
JAK3, JAML, JCHAIN, JPH2, KANK2, KCNG1, KCNH2, KCNJ5, KCNMB1, KCNQ1, KCNQ4, KLHDC7B, KLHL23, KLHL38, KLHL42, KLRB1, LAG3, LAIR1, LAIR2, LAPTM5, LAT2, LCK, LCP1, LCP2, LDOC1,
LEFTY2, LGALS2, LGALS9, LGALS9B, LGALS9C, LGMN, LHX2, LILRA1, LILRA2, LILRA3, LILRA4, LILRA5, LILRA6, LILRB1, LILRB2, LILRB5, LMO1, LMOD1, LONRF2, LPAR5, LRRC25, LRRC32, LRRC4B, LRRN1, LSP1,
LST1, LTB, LUM, LXN, LY86, LYL1, LYN, LYVE1, LYZ, MAOB, MAP3K8, MAP4K1, MAPK10, MAPK4, MARCHF1, MARCO, MATN2, MEDAG, MEIS1, MEIS2, METRNL, METTL24, MEX3A, MFNG, MGARP,
MILR1, MKX, MLLT11, MMP19, MMP2, MMP9, MNDA, MORN5, MPEG1, MPP2, MPP7, MRAP2, MRC1, MS4A4A, MS4A4E, MS4A6A, MS4A6E, MS4A7, MSR1, MT1X, MT2A, MTSS2, MXRA8, MYH10, MYH11,
MYLK, MYO1F, MYO1G, MYO7A, MYOC, MYOCD, MZB1, NAV2, NCAM1, NCF1, NCF1B, NCF1C, NCF2, NCF4, NCKAP1L, NCR3, NFAM1, NIBAN1, NINJ2, NIPAL4, NKG7, NKX2-5, NLRP3, NNMT, NPL,
NPNT, NPTX2, NRK, NRROS, NRTN, NT5E, NTN1, NTN4, NXPH4, OAS1, OASL, OGN, OR2I1, OSCAR, OSM, OSTN, OXCT1, P2RY10, P2RY13, P2RY6, PALLD, PALM3, PAPSS2, PARVG, PAWR,
PBX1, PCDH10, PCOLCE, PCP4, PCSK1N, PCYT1B, PDCD1, PDCD1LG2, PDE3A, PDE6G, PDPN, PDZRN3, PEG10, PEG3, PGM5, PHKA1, PI15, PI16, PIANP, PIK3AP1, PIK3CD, PIK3R5, PILRB, PLA2G2A, PLA2G2D,
PLA2G5, PLAC9, PLAU, PLAUR, PLCB2, PLEK, PLIN4, PLN, PLPP4, PLTP, PLXNA4, PM20D2, PMAIP1, PNCK, PNMA8A, PODN, PPFIA4, PPP1R12B, PPP1R14A, PPP1R3C, PRF1, PRG4, PRKAA2, PROCR, PROM1,
PRPH, PRUNE2, PSMB10, PSMB9, PSTPIP1, PTAFR, PTGES, PTGES3L, PTN, PTPN6, PTPN7, PTPRC, PTPRF, PTX3, PYCARD, PYHIN1, RAB20, RAB9B, RAC2, RAC3, RAMP1, RAMP3, RARRES1, RASAL3, RASD2,
RASGRP4, RASL10B, RASL11B, RASL12, RASSF4, RBM24, RBM47, RCN3, RCSD1, REEP1, REEP2, RENBP, RGS1, RGS18, RHBDF2, RHBDL3, RHOH, RIMS2, RIMS3, RIPK3, RIPPLY3, RNASE1, RNASE2, RNASE3, RNASE6,
RNASET2, RTN4R, S100A10, S100A4, S100A8, S100A9, S100B, S1PR4, SACK1D, SALL2, SAMSN1, SASH3, SBK1, SBSPON, SCARA5, SCIMP, SCUBE3, SCX, SECTM1, SELL, SELPLG, SEMA6A, SEPTIN3, SERPINA1, SERPINE1,
SERPING1, SERTM2, SETBP1, SEZ6L2, SGCA, SH2D1A, SH2D2A, SH3BGRL3, SH3TC1, SHROOM3, SIGLEC1, SIGLEC10, SIGLEC11, SIGLEC14, SIGLEC16, SIGLEC24P, SIGLEC5, SIGLEC6, SIGLECL1, SIRPB1, SIRPG, SIT1, SKAP1, SLA, SLA2,
SLAMF1, SLAMF6, SLAMF7, SLAMF8, SLC15A3, SLC16A9, SLC22A3, SLC24A3, SLC25A23, SLC2A5, SLC37A2, SLC47A1, SLC47A2, SLC49A3, SLC6A8, SLC7A3, SLC7A7, SLCO2B1, SLMAP, SLPI, SMOC1, SMPDL3A, SNAP25, SNX20, SORBS1,
SOWAHD, SP140, SP140L, SPEG, SPI1, SPN, SPOCK2, SRGN, SRPX2, ST14, ST3GAL5, STAB1, STAC2, STAC3, STAT4, STEAP4, STON1, STON1-GTF2A1L, STXBP2, SUSD4, SUSD5, SV2A, SVIL, SYK, SYNM,
SYNPO2, TAGAP, TAGLN, TASL, TBC1D10C, TBX21, TBXAS1, TESPA1, TFEC, TFPI, THEMIS2, TIGIT, TIMD4, TIPE2, TLCD4, TLR2, TLR4, TLR7, TLR8, TMC6, TMC8, TMEM108, TMEM119, TMEM150B, TMEM176A,
TMEM176B, TMEM179, TMEM25, TMEM273, TMEM37, TMEM59L, TMEM97, TMEM98, TMIGD3, TMOD1, TMSB15A, TNC, TNFAIP2, TNFAIP6, TNFRSF18, TNFRSF1B, TNFSF10, TNFSF13B, TNFSF8, TNFSF9, TNNT3, TNXA, TNXB, TPD52L1, TPM2,
TPPP3, TPSAB1, TPSB2, TRAF3IP3, TREM2, TRIM45, TRIM9, TRPM2, TSPAN2, TSPAN33, TUB, TWIST2, TXNDC16, TYMP, TYROBP, UBASH3A, UBD, UBE2QL1, UCP2, UNC5D, UNC93B1, VAMP5, VAMP8, VASN, VAV1,
VEGFD, VGLL3, VLDLR, VMO1, VNN1, VSIG4, VSIR, WARS1, WAS, WDFY4, WFDC2, WNT10B, WNT2, XCL1, XCL2, XPNPEP2, ZAP70, ZNF385A, ZNF683, ZNF711

Study: PMC9494677
